Sox5 (SRY (sex determining region Y)-box 5)
Mus musculus, DoRothEA, low-confidence levels D and E

Confidence scale: A (highest, curated) to E (lowest, predicted from motifs or co-expression)

Confidence E, positive mode of regulation (885):
Aldoart2, Cerk, Rnf183, Arhgef28, Poglut3, Smarca4, Pcnx1, Nf2, Ccl21c, Ttc8, Filip1, Nek11, Fam135a, Tas2r136, Tgfbr3, Pramel12, Lrrk2, Nhs, Tspan7, Nup93, Slc44a5, Mfap4, Elavl4, Myo3a, Epg5,
Itga7, Ppm1l, Mat2a, Cybrd1, Smim19, Myh10, Itm2a, Zfp128, Cep97, Sgcb, Hnrnpa1, Laptm4a, Dnajc8, Mapk10, Zdhhc6, Pramel55, Slc35f1, Il31ra, Trps1, Cat, Mapre2, Ccdc68, Fam228a, Marchf10, Papln,
Or10h1b, Opn5, Micu2, Lrrcc1, BC061212, Miga1, Zfp169, Lin7a, Nxph3, Ntrk3, Bach1, Ncf1, Cracd, Man2b2, Sytl2, Edil3, Pdzrn4, Il36rn, Dmgdh, F10, H2-Ab1, Emsy, Numb, Prkar2b, Ano1,
Gpc4, Carmil1, Rad51b, Cep112, Snta1, Acss3, Ang, Cttnbp2, Nmnat2, Kcns1, Tnrc6c, Ang4, Adamtsl3, Cenpb, Tle2, Nap1l3, Pbld1, Dnaja3, Ampd1, Nr3c2, Limch1, Ccnb1ip1, Adra1a, Sorbs1, Mpdz,
Trhde, Camk1d, Myzap, Atp6v0b, Zfyve21, Pard3b, Lrp1b, Gprasp1, Trim23, Nfasc, Itsn1, Micu3, Abca6, Erc1, Gstm7, Slc7a2, Phip, Adgrb3, Cdc37l1, Rgs6, Psip1, Aloxe3, Srprb, Cul2, Abca8b,
Ranbp3l, Lmbrd2, Rab21, Trpc1, Slc6a16, Nr3c1, Cast, Jhy, Ttll3, Cntn1, Adam22, Arl5c, P2ry14, Cyp4x1, Otor, Mbnl1, Hlf, Pla2r1, Bud23, Tmem232, Accs, Dpy19l2, Jmjd1c, Ang5, Ids,
Fbln5, Prkg1, Or5d18, Cpe, Cip2a, Gale, Cald1, Or52d1, Sestd1, Or10h1, Amotl1, M6pr, Foxp2, Efhd1, Fam110a, Atp2c2, Fndc11, Lemd3, Cav1, Cspg4, Rgs22, Kif3c, Tenm3, Ranbp6, Gpr22,
Agtrap, Hdac9, Fat3, Oog1, Epha3, Foxn3, Diaph2, Gnb4, Lpar1, Vgll3, Myt1l, Or8j3, Pcdh10, Or10h5, Sec61b, C1qtnf7, Pcdhb5, Epop, Hadh, Tcf4, Rabgap1, Caap1, Timp2, Tsc22d1, Pmp22,
Gatm, Ccdc3, Or4a39, C87977, Zhx3, Ddx52, Ankrd28, Ctnna3, Ccl21b, Epha5, Spata6, Hcfc2, Acy1, Nalcn, Cpq, Itpr1, Hexb, Slc9b2, Ddx23, Eda, Gask1a, Art1, Ccdc179, Ddx20, Tmem268,
Erap1, Zscan2, Vstm4, Ang6, Pik3r1, A2m, Cnrip1, Ccdc170, H2ax, Or8j3c, Smco3, Frzb, Epb41l3, Matn2, Folh1, Mark1, Prickle2, Tex11, Atp1a2, Ssr2, Hps3, Tmem255a, Eps8, Ddx17, Lim2,
Ang2, Rttn, Ccdc167, Pkd2, Or5i1, Asap2, Nav3, Mapk4, Nr0b1, Lysmd2, Sec22c, Plcb4, Ddah1, Pde8b, Slc5a9, Pramel48, Cacna2d1, Arhgef17, Gspt1, Acot11, Sdc2, Cecr2, Kcna5, Timm13, Pramel39-ps,
H13, Amot, Pcsk2, Ccl21d, Plekhg3, Dock11, Fyn, C130073F10Rik, Dcaf6, Kif13a, Naaladl2, Gas1, Casq2, Leprot, Cntfr, Glis3, Plscr4, Pld5, Tmem100, Tns3, R3hdm2, Fam229b, Or5d47, Rgs7bp, Mylk3,
Htra1, Smyd4, Or51e2, Zfp704, Oca2, Pramel6, Crtap, Ano4, Retreg1, Utrn, Zeb2, Cux2, Tmem47, Pcmtd1, Snrpf, Umodl1, Gbp2b, Adh1, Gldn, Rims2, Dcc, Col5a2, Spire1, Kctd3, Npy5r,
Dgkh, Gulp1, Dsel, Ccl21a, Aldh1l2, Enpp1, Aspn, Tbx18, Speg, Acsm5, Fra10ac1, Slc5a11, Klrk1, Myo1f, Ecrg4, Rasl12, Mill1, Pik3ap1, Hc, Gsg1l, Nol6, Adgrf5, Lama2, Net1, S100b,
Ehbp1, Sulf1, Ltn1, Mycbp2, Dpm2, D430019H16Rik, Slc12a6, Klhl7, Mturn, Itga8, Abca9, Egfr, Lyst, Cdx2, Oog3, Fabp4, Mmp28, Pramel17, Gdf10, Or4a78, Pramel52-ps, Alox12, Cep68, Adcy5, Wfdc10,
Arhgap31, Oog2, Steap2, Sgcd, Ncoa4, Ddr2, Pramel5, Ubxn8, Armcx1, Hacd4, Pramel4, Nrcam, Tmem132c, Scn3a, Mtpap, Plpp1, Prmt1, Eda2r, Cntn4, Zfp595, BC034090, Mrap, Ankrd33b, Npy1r, Aen,
Esco2, Daxx, Aspa, Lgr6, C87499, Anks1b, Cacna1c, Epb41l2, Unc5c, Jmy, Aoc3, Zeb1, Tasp1, Agr2, Dph2, Oog4, Yeats4, Pramel14, Itih5, Qki, Gzf1, Ttc28, Col11a1, Glg1, Col14a1,
Samd14, Trpc4, Fmr1, Cep295, Ctso, Tmod2, Armh2, Uevld, Plce1, Ppp1r12a, Or4a73, Tinag, Kcnab1, Mycbp, Bad, Lypd6, Pkn2, BC080695, Hps4, Gfra1, Tfg, Mbd3l2, Olfm1, Ano3, Tas2r120,
Myocd, Epn3, Ntf3, Pth, Or5d35, Zfp953, Sash1, Defb15, Chl1, Atp5mj, Zfp646, Ssbp2, Sgce, Ibtk, Pramel7, Fxn, Rerg, Or9g4, Bmpr1a, Ltbp4, M1ap, Setbp1, Bhmt2, Isca2, Lamb1,
Eqtn, Lats2, Rnf180, Pde3a, Bmpr2, Slc44a3, Gbp2, Acadl, Jak2, Ppy, Il17rd, 1700012B09Rik, Col4a5, Capns2, Fhl1, Gli3, Trpm6, Stox1, H2az2, Slc16a10, Necab1, Slfn8, Bltp1, Uggt2, Bzw2,
Cped1, Il18r1, Osr2, Timm8b, Mydgf, Npm3, Rab18, Pard3, Tcf7l2, Sugct, Lrp8, Nf1, Tmtc1, Plcxd3, Il16, Lmod1, Peg10, Fgf14, Cdkl1, Cul4a, Fam177a2, Hmcn1, Large1, Pde4d, Reck,
BC004004, Meis2, Ecm2, Pcdhb9, Memo1, Tm9sf1, Ptk2, Igfbp5, Sec61a1, Arhgef6, Slc2a10, Tcf12, Or56a4, Tpte, Manba, Gga3, Slc16a4, Pak3, Gnai1, Cdh6, Pramel15, Smim12, Sntg1, Usp54, Cripto,
Slfn9, Aph1c, Pou6f2, Irf2bp2, Pramel11, Tmem200b, Fam177a, Spin1, Spidr, Sos1, Ddx19a, Qtman, Or56a5, Dlat, Adam17, Ggct, Krt26, Jcad, Dmd, Cog3, Crnkl1, Celf6, Pcdhb19, Cadm2, Stard13,
Sptbn1, Gpc6, Lrrc34, Ghr, Dync2h1, Nxpe3, Fermt1, Abi3bp, Ank3, Tmem131l, Fhod3, Pcdhb7, Ripor1, Smap1, Npas3, Vit, Pgr, Nr2f2, Cdk14, Rergl, Cfap43, Camta1, Dgkb, Spmip4, Ferry3,
Adamts3, Pramel16, Hip1, Rorb, Rassf8, Tmtc4, Spdya, Gstm4, Magi2, Etv1, Rcan2, Adcyap1r1, Lrig1, Mylk, Nectin3, Ddx19b, Pdgfra, Aebp1, Slit2, Cmip, Map7d3, Adarb1, Aldoart1, Tmprss11d, Ebf1,
Fam228b, Pbld2, Ptchd1, Osbpl1a, Rragb, Negr1, Evi5, Luc7l, Cdc42ep3, Or4a80, Katnal1, Zdhhc3, Gucy1a1, Heatr5a, Tox, Sh3d19, Ptprs, P4ha3, Ncln, Senp7, Or1d2, Tiam1, Cdo1, Apbb2, Fhip2b,
Zc2hc1a, Slc15a1, Dhx15, Depdc1a, Gfod1, Prr15, Nlrc5, Rsf1, Smoc2, Frem1, Dixdc1, Lamc1, Ston1, Dnaaf3, Synrg, Chrdl1, Or5j3, Arhgap29, Ptpn3, Dse, Ptpn13, Pcdh19, Tshz1, Lgi3, Hmgxb4,
Mpp7, Pmepa1, Mrps12, Rad21l, Cfap221, Tex46, Rnase4, Lifr, Or5v1, Susd5, Asxl3, Smarcad1, Dct, Prelp, Mageh1, Tspan2, Rbm19, Angpt4, Camsap2, Shmt1, C7, Vpreb3, Mrpl15, Tamalin, Ptprr,
Lca5l, Peli2, Gpr68, Spink2, Runx1t1, Pold1, Rbms3, Serping1, Asrgl1, Lhfp, Fam114a1, Sox6, Nfkbid, Or5v1b, Podn, Crim1, Atxn7l1, Kif18b, Ncald, Bcas3, Ndufaf4, Arhgap24, Ephb6, Pdzd2, Cobll1,
Rnf216, Fbln2, Cntln, Tacc1, Mill2, Spata31g1, Arhgef26, Thrb, Aldoa, Krt222, Dbndd1, Aldh3b1, Nrxn3, Itm2b, Jag1, Lca5, Nlgn1, Spag6l, Sema3d, Adm2, Postn, Dach2, Rrp1, Il1rl1, Adgrg7,
Hsd17b14, Dok6, Omd, Gpm6b, Phb1, Rims3, Mesd, Sipa1l1, Pramel1, Arhgap28, Ankrd44, Vegfd, Ephx1, Zfp738, Cd302, Dzip1, Arpc4, Pde1c, Tmigd1, Fam171b, Eif3d, Agtr1b, Defb22, Brwd3, Lhcgr,
Zfp457, Hnmt, Agtr1a, Rnf38, Inpp4b, Abhd14a, Cubn, Slc66a3, Ntrk2, Mctp1, Setdb2, Abcc9, Kcnma1, Rhov, Oxnad1, Tulp3, Anxa4, Arhgap10, Clip3, Sycp2, Parm1, Ptprd, Ypel1, Clstn2, Mro,
Fry, Olfml3, Tmem74, Supt6, Lingo2, Tacr2, Obi1, Atf7ip2, Adamts5, Aph1b, Atp8b4, Pramel13, Golm2, Zfpm2, Cc2d2a, Zfp423, Akt3, Zfp78, Pid1, Defb34, Pkn1, Ddc, Lpcat2, Lyzl1, Plekha5,
Cimip6, Gtf2ird2, Bcl2l13, Shoc2, C87414, Ptpn14, Hmgcll1, Acacb, Or8j3b, Nfia, Gjb2, Ulk4, Tbc1d5, Gramd1c, Cdkn2c, Ttll6, Clybl, Rtl5, Cyth3, Bcl2, Epm2aip1, Lrch2, Myo16, Dock4, Cmya5,
Uba2, Adgrl3, Fer, Cep126, Fbxw10, Rmi1, Mamdc2, Dcn, Angpt1, Myrip, Lgals12, Kat6b, Ankrd55, Fhl5, Dact3, Dzank1, Aldh6a1, Macf1, Prpf39, Larp6, Sparcl1, Lmo3, Rai2, Chdh, Zfp521,
Il23r, Dnah1, Hexa, Klf8, Esrra, Lgi4, Rapgef2, Grip1, Marchf8, Rora
